Gene set: GOBP_DNA_REPAIR_DEPENDENT_CHROMATIN_REMODELING
Species: Homo sapiens
Database: MSigDB 2026.2.Hs, GO biological process
Description: DNA repair-dependent chromatin remodeling
Exact source: GO:0140861

Members (26):
- BABAM1 (BRISC and BRCA1 A complex member 1)
- HDGFL2 (HDGF like 2)
- UBR5 (ubiquitin protein ligase E3 component n-recognin 5)
- SIRT7 (sirtuin 7)
- DTX3L (deltex E3 ubiquitin ligase 3L)
- PARP2 (poly(ADP-ribose) polymerase 2)
- BRCC3 (BRCA1/BRCA2-containing complex subunit 3)
- KAT5 (lysine acetyltransferase 5)
- TRIP12 (thyroid hormone receptor interactor 12)
- HDAC3 (histone deacetylase 3)
- HPF1 (histone PARylation factor 1)
- EP300 (EP300 lysine acetyltransferase)
- USP3 (ubiquitin specific peptidase 3)
- ASF1A (anti-silencing function 1A histone chaperone)
- RNF168 (ring finger protein 168)
- USP51 (ubiquitin specific peptidase 51)
- RNF8 (ring finger protein 8)
- PCNA (proliferating cell nuclear antigen)
- APLF (aprataxin and PNKP like factor)
- PHF1 (PHD finger protein 1)
- SIRT1 (sirtuin 1)
- SIRT6 (sirtuin 6)
- TRRAP (transformation/transcription domain associated protein)
- UIMC1 (ubiquitin interaction motif containing 1)
- CTPS1 (CTP synthase 1)
- KDM1A (lysine demethylase 1A)
